# GO0033522 histone h2a ubiquitination

Organism: Homo sapiens
Source: miEAA, miRWalk GO mature

microRNAs (6):
- hsa-let-7b-5p
- hsa-miR-101-3p
- hsa-miR-1226-3p
- hsa-miR-26a-5p
- hsa-miR-335-5p
- hsa-miR-744-5p
